Organism: Homo sapiens
Source: Harmonizome dataset dbGAP Gene-Trait Associations
Set type: trait
Association: gene-trait associations curated from genetic association studies
Measurement: genetic association by data aggregation from genome-wide association and other genetic association studies

Genes (57):
FGFR2 ZNF365 ERBB4 NTRK3 TRIM33 PELI2 THSD4 ADGRB3 CYYR1 TERT EMBP1 BABAM1 LSP1 ZMIZ1 SLC4A7 CDKN2B-AS1 RNF146 COL1A1 CCDC170 RAD51B TNNT3 ESR1 ABCC4 ATE1 FBN1
GRIK1 LINC-PINT ZNF577 NWD2 HCN1 RELN SYT17 PPM1E KIF26B PCDH15 POLR1A OR8A1 USP6NL BTNL8 TRIM37 TMEM132B RPH3AL DPF3 ZFAT CLEC16A BMPR1B NTSR1 PTCD3 VWA3B SPOCK1
AGMO TMEM175 NPAS3 NKAIN2 PGCKA1 BORCS6 SCARB2

Gene list: Breast Neoplasms
